Set: endodeoxyribonuclease activity, producing 3'-phosphomonoesters (GO:0016889)
Species: Caenorhabditis elegans
Database: WormEnrichr library Coexpression Predicted GO Molecular Function 2018
Set type: genes predicted for the term from their co-expression with genes already linked to it

Genes (86):
- air-1 (Aurora kinase)
- ari-1.4 (Ariadne domain-containing protein;RBR-type E3 ubiquitin transferase)
- atx-3 (Ataxin-3 homolog)
- bath-42 (BTB and MATH domain-containing protein 42)
- bub-3 (Mitotic checkpoint protein bub-3)
- C27H6.9 (Mitochondrial genome maintenance exonuclease 1)
- C47E12.2 (ADP/ATP translocase)
- cas-2 (C-CAP/cofactor C-like domain-containing protein)
- cdk-1 (Cyclin-dependent kinase 1)
- cyb-2.2 (Cyclin N-terminal domain-containing protein)
- drsh-1 (Ribonuclease 3)
- dscc-1 (Sister chromatid cohesion protein DCC1)
- dut-1 (dUTP diphosphatase)
- dvc-1 (DNA-dependent metalloprotease dvc-1)
- edc-3 (DFDF domain-containing protein)
- eri-1 (3'-5' exonuclease eri-1)
- erl-1 (Erlin)
- exo-1 (Exonuclease 1)
- F40F8.11 (NADAR domain-containing protein)
- F55A11.4 (EF-hand domain-containing protein)
- fan-1 (Fanconi-associated nuclease;Fanconi-associated nuclease 1 homolog)
- fbxl-2 (F-box domain-containing protein)
- fsn-1 (F-box/SPRY domain-containing protein 1)
- gld-3 (Defective in germ line development protein 3)
- gna-2 (glucosamine-phosphate N-acetyltransferase)
- gphr-1 (Golgi pH regulator)
- H35B03.2 (Ribonuclease P protein subunit p30)
- hop-1 (Presenilin hop-1)
- ify-1 (Securin-like protein)
- inx-14 (Innexin-14)
- inx-22 (Innexin)
- lab-1 (Long arms of the bivalent protein 1)
- lin-35 (Retinoblastoma-like protein homolog lin-35)
- mcm-10 (Protein MCM10 homolog)
- mel-26 (Protein maternal effect lethal 26;Protein roadkill)
- mes-1 (Protein mes-1)
- mex-6 (Zinc finger protein mex-6)
- mig-32 (Polycomb group RING finger protein 3 homolog mig-32)
- mig-5 (Segment polarity protein dishevelled homolog mig-5)
- mom-2 (Protein mom-2)
- mre-11 (Double-strand break repair protein mre-11)
- mys-1 (Histone acetyltransferase Tip60 homolog)
- nfyc-1 (Nuclear transcription factor Y subunit nfyc-1)
- orc-1 (Origin recognition complex subunit 1)
- orc-5 (Origin recognition complex subunit 5 C-terminal domain-containing protein)
- pafo-1 (RNA polymerase II-associated factor 1 homolog)
- pash-1 (DRBM domain-containing protein)
- patr-1 (Protein PAT1 homolog 1)
- pcn-1 (Proliferating cell nuclear antigen)
- pgs-1 (CDP-diacylglycerol--glycerol-3-phosphate 3-phosphatidyltransferase)
- plk-1 (Serine/threonine-protein kinase plk-1)
- pold-2 (putative DNA polymerase delta small subunit)
- polk-1 (DNA polymerase kappa)
- puf-7 (Pumilio domain-containing protein 7)
- R05D3.8 (Putative RNA-binding protein R05D3.8)
- rars-2 (putative arginine--tRNA ligase, mitochondrial)
- rbg-3 (Rab-GAP TBC domain-containing protein)
- rcor-1 (REST corepressor rcor-1)
- rfc-1 (Replication factor C subunit 1)
- rfc-3 (Replication factor C subunit 3)
- rpa-1 (putative replication factor A 73 kDa subunit)
- rpb-3 (DNA-directed RNA polymerase RpoA/D/Rpb3-type domain-containing protein)
- rsa-1 (Serine/threonine-protein phosphatase 2A regulatory subunit rsa-1)
- san-1 (BUB1 N-terminal domain-containing protein)
- sir-2.4 (NAD-dependent protein deacetylase sir-2.4)
- skpt-1 (F-box domain-containing protein)
- smg-4 (UPF3 domain-containing protein)
- sna-1 (Small Nuclear RNA (snRNA) Associated protein)
- snpc-1.1 (snRNA-activating protein complex subunit 1)
- spd-2 (Spindle-defective protein 2)
- spn-4 (RRM domain-containing protein)
- spsb-2 (SPRY domain-containing SOCS box protein 1)
- sut-6 (FHA domain-containing protein)
- swd-2.2 (WD_REPEATS_REGION domain-containing protein)
- szy-5 (C2H2-type domain-containing protein)
- T12C9.7 (CYCLIN domain-containing protein;Cyclin-like domain-containing protein)
- tbg-1 (Tubulin gamma chain)
- tbp-1 (TATA-box-binding protein)
- tsp-12 (Tetraspanin-12)
- tut-2 (Cytoplasmic tRNA 2-thiolation protein 2)
- usp-46 (Ubiquitin carboxyl-terminal hydrolase 46)
- vrk-1 (Serine/threonine-protein kinase VRK1)
- wht-2 (ABC transporter domain-containing protein)
- zfp-2 (Zinc finger protein zfp-2)
- ZK632.2 (uncharacterized protein)
- ZK973.1 (S1 motif domain-containing protein)
